Organism: Homo sapiens
Source: Harmonizome dataset GO Biological Process Annotations
Set type: biological process
Association: gene-biological process associations from curated gene annotations
Measurement: association by literature curation

Genes (12):
- EZR (ezrin)
- FOXF1 (forkhead box F1)
- FOXJ1 (forkhead box J1)
- GBF1 (golgi brefeldin A resistant guanine nucleotide exchange factor 1)
- LAMA1 (laminin subunit alpha 1)
- MAP1B (microtubule associated protein 1B)
- PRKCI (protein kinase C iota)
- PTK7 (protein tyrosine kinase 7 (inactive))
- RAP2A (RAP2A, member of RAS oncogene family)
- SCRIB (scribble planar cell polarity protein)
- SYNE4 (spectrin repeat containing nuclear envelope family member 4)
- TCF15 (transcription factor 15)

Gene list: establishment or maintenance of monopolar cell polarity
Any cellular process that results in the specification, formation or maintenance of monopolar intracellular organization or cell growth patterns. Monopolar cell organization is directional organization along an axis. (Gene Ontology, GO_0061339)
Link: http://amigo.geneontology.org/amigo/term/GO:0061339
